# positive regulation of steroid biosynthetic process

Organism: Bos taurus
Source: Gene Ontology annotations
Aspect: biological process
Evidence codes: IEA electronic annotation; ISS sequence or structural similarity

Any process that increases the frequency, rate or extent of the chemical reactions and pathways resulting in the formation of steroids, compounds with a 1,2,cyclopentanoperhydrophenanthrene nucleus.

Genes annotated directly (2):
- FSHB (follicle stimulating hormone subunit beta): involved in, IEA
- CGA (glycoprotein hormones, alpha polypeptide): involved in, ISS

Further genes annotated to more specific terms (15):
IFNG, NR1D1, PRKACA, LOC100126230, SREBF2, FGF1, PAQR3, MBTPS2, SCAP, SREBF1, BMP6, GH1, GNAI1, WNT4, CSN1S1

Identifier: GO:0010893
Parent terms: is a positive regulation of steroid metabolic process; is a positive regulation of lipid biosynthetic process; is a regulation of steroid biosynthetic process
Regulates: positively regulates steroid biosynthetic process
Child terms with annotated genes: positive regulation of vitamin D biosynthetic process (1); positive regulation of bile acid biosynthetic process (1); positive regulation of steroid hormone biosynthetic process (2); positive regulation of sterol biosynthetic process (9); positive regulation of androst-4-ene-3,17-dione biosynthetic process (1); positive regulation of progesterone biosynthetic process (2)
